Organism: Homo sapiens
Source: Enrichr library DepMap CRISPR GeneDependency CellLines 2023
Set type: genes whose CRISPR knockout reduces the fitness of a cancer cell line
Resource: https://depmap.org/

Genes (432):
NDUFC1, MED19, PEX11B, MIX23, MCCD1, RARS2, GPAT2, METTL17, ITPK1, MTRF1L, FAM168A, KHSRP, KLRC2, LUC7L2, SV2A, NDUFB4, GPAT4, GLRX3, VPS52, LARP1, ACAD9, SGCE, ATP1B3, FBXO11, PLAC9,
NFYA, ATF1, ARL5C, OR6C6, CD276, NFATC2IP, LDLR, MED10, STK11, NFKBIE, SLC25A1, BRD2, PRCC, SREBF1, SDHB, BAP1, FGFBP3, COX18, VPS16, ATG4D, DLST, MATR3, MBNL1, KMT2E, SPAG5,
GZMH, CARM1, GPATCH1, CAMKK2, CDH24, NFKBIA, IRF2BP2, KISS1, CHKA, GDF1, MED24, FAM229A, MKRN1, GET4, CAMLG, KRTAP4-5, PDSS1, KRTAP4-9, KRT7, TSEN34, MTRFR, CPEB4, NAT16, HAP1, VCPKMT,
PSMD9, ACD, TBC1D28, SIGLEC11, PAGR1, DNAJB6, NPEPPS, ITM2B, EMC2, ZNF532, CAB39, SLC2A1, SSTR4, MRPL17, SCNM1, YTHDF2, PRAMEF18, AKIRIN1, SCAF1, SMCHD1, TRAPPC14, RPP25L, PERP, AK2, KCTD10,
AP1B1, CFAP206, C1QTNF4, CD164, SLC11A2, CRYGD, RCOR1, GNPNAT1, HSD3B1, ADSS2, ABHD15, EFR3A, PCNX3, EEFSEC, NUP58, KAT6A, TWF1, RRP36, POLE3, GAPVD1, IKZF3, ATP10A, JAK1, XPNPEP3, FAM177A1,
KRTCAP3, MTF1, PRDX2, DIP2B, CCNE2, CFDP1, RPRD2, SREBF2, EMC4, XTBD1, COX6C, FPGS, DDN, DESI1, TOR2A, C2CD4D, RSPH9, CRYBA1, MYL6, SPATA31A7, UBE2V1, SEC14L5, NDUFA2, NDUFA6, DHX29,
NDUFB11, HERPUD1, NME2, REM1, CAD, HNRNPD, KIF18B, LACTB, OST4, KRTAP19-3, CEP43, PI4KB, KATNB1, COASY, OR4N2, NSMCE4A, EMC1, CCS, SACS, SMIM13, ATP23, LIAS, CYB5B, KCTD5, TADA3,
INTS10, TXNDC9, KIF1B, HUS1, FOXK1, TADA1, PHF12, HLA-A, PPP6C, IRF4, GOLGA6B, GOLGA6L6, RANBP9, VKORC1L1, DPM3, OR4N5, AMY2A, ACSL3, IPPK, CIAO2A, SH3GL1, MANF, KIF2C, ORMDL3, ANKRD52,
HDHD5, DNAJC7, GRXCR2, KRTAP4-3, CDYL, DPM2, MYO18A, ALG12, BRAP, PIM2, CD101, H2AC25, SRSF4, SUZ12, TM7SF2, NACA2, CHURC1, SETDB1, WDR45, FAF2, LSM12, ZNF273, VPS8, KIAA1143, DUSP22,
EDC4, PPP6R3, AQP10, MON2, GART, MRPS31, CBLL1, MT1F, IDH3A, NUTM2A, IRS1, ANKRD12, YME1L1, SLC3A2, PDZK1, DTD1, AQP7, OR7G2, FAM219A, RAB13, SCYL1, TAF1D, TTC9C, SLC35G3, LTAP1,
ATOSA, PRDM1, AOC3, ZNF394, SNAP29, CYC1, WDR83OS, HNRNPUL2, ABCB10, USP32, NDUFS2, UBAP2L, TMEM101, CNOT2, POGZ, UBQLN1, CEACAM6, TUFM, KCNJ9, GJA3, DPY30, ZNF98, CCNC, EMC6, RHOC,
FURIN, OAZ1, TMEM147, PDCD5, BRCA1, BRCA2, ELOVL4, CYP2A13, SMG8, SCG5, CCDC32, ATP6V0E1, CACYBP, DERL1, PLEKHM1, KPNA2, FADD, IL6ST, CNIH4, BARD1, RC3H1, UBE2G2, IFIT3, SEL1L, SLC22A8,
NFKBIB, PYM1, DSCC1, TEDC2, SPCS1, SRRM2, GPATCH8, POU2AF2, FITM2, PMM2, WASHC2C, VPS54, TJAP1, MRPL15, NDUFA8, USE1, NAA38, MCIDAS, LMNB1, NAMPT, ARPP19, PAQR6, CIT, UMPS, LCE3A,
ZNF217, GLRX5, AMFR, ZSCAN20, TRAF2, TMX1, MPV17L2, MLX, UQCR10, C1QTNF9, ACADS, MBTPS2, MAL, MMGT1, PNPLA7, PFAS, DPM1, HPCAL4, PRKAR1A, WDR73, UGT1A4, SIRT5, TAF6L, PSPC1, EPOP,
SLC33A1, TDG, MRPS15, CLPX, VPS4B, PSTK, CEP55, TUBG2, VDAC3, DLD, IMMT, PRORP, WNK4, NCOA4, MAFB, CORO1A, STAT2, TIPARP, MARCHF5, CGN, AMBRA1, EIF5AL1, KMT5B, ATP5ME, VCF2,
MEAF6, RHBDF1, PRPF39, CCL5, RICTOR, AKT2, MASP2, KCND3, MT1G, TECR, HSP90AB1, OTUB1, LRRC3C, POU2AF1, ZFC3H1, EED, RELA, STX4, GGNBP2, PRR22, SERHL2, HSP90AA1, NEUROD2, SEPHS2, MTHFD1,
ANKRD39, RNF215, ASCL4, RABEPK, AARS2, RNF115, CDK8, SP1, POC1A, KCNC4, EP300, ATP6V0A1, MZT2B, RBSN, CHP1, MARCHF6, COX6B1, C1orf56, MEN1, MSL1, STEAP3, ECHDC2, TADA2A, ZMYND8, PPIH,
CHTOP, RMND5A, COG4, TMEM41B, WAC, ZC3H13, GOLGA8N

Set: EJM
